Organism: Danio rerio
Source: Gene Ontology annotations
Aspect: cellular component
Evidence codes: IBA biological aspect of ancestor; IEA electronic annotation; ISS sequence or structural similarity

Genes annotated directly (5):
- cbll1 (Cbl proto-oncogene like 1): part of, IEA
- mettl14: part of, ISS; IBA; IEA
- mettl3: part of, ISS; IBA
- virma: part of, IBA
- wtap (WT1 associated protein): part of, ISS; IBA

GO term: RNA N6-methyladenosine methyltransferase complex
A RNA methyltransferase complex that catalyzes the post-transcriptional methylation of adenosine to form N6-methyladenosine (m6A). In budding yeast, the MIS complex consists of Mum2p, Ime4p and Slz1p. In vertebrates, the complex consists of METTL3, METTL14 and associated components WTAP, ZC3H13, VIRMA, CBLL1/HAKAI and in some cases of RBM15 (RBM15 or RBM15B).
Identifier: GO:0036396
Synonyms: Mum2, Ime4, and Slz1 complex; WMM complex
Parent terms: is a methyltransferase complex
